# TGFb

Organism: Homo sapiens
Source: Enrichr library Pfam InterPro Domains
Set type: genes whose proteins contain a domain or belong to a family
Resource: ftp://ftp.ebi.ac.uk/pub/databases/interpro/

Genes (35):
- ARTN (artemin)
- BMP10 (bone morphogenetic protein 10)
- BMP2 (bone morphogenetic protein 2)
- BMP4 (bone morphogenetic protein 4)
- BMP5 (bone morphogenetic protein 5)
- BMP6 (bone morphogenetic protein 6)
- BMP7 (bone morphogenetic protein 7)
- BMP8A (bone morphogenetic protein 8a)
- BMP8B (bone morphogenetic protein 8b)
- GDF1 (growth differentiation factor 1)
- GDF10 (growth differentiation factor 10)
- GDF11 (growth differentiation factor 11)
- GDF15 (growth differentiation factor 15)
- GDF2 (growth differentiation factor 2)
- GDF3 (growth differentiation factor 3)
- GDF5 (growth differentiation factor 5)
- GDF6 (growth differentiation factor 6)
- GDF7 (growth differentiation factor 7)
- GDF9 (growth differentiation factor 9)
- GDNF (glial cell derived neurotrophic factor)
- INHA (inhibin subunit alpha)
- INHBA (inhibin subunit beta A)
- INHBB (inhibin subunit beta B)
- INHBC (inhibin subunit beta C)
- INHBE (inhibin subunit beta E)
- IPR001839
- LEFTY1 (left-right determination factor 1)
- LEFTY2 (left-right determination factor 2)
- MSTN (myostatin)
- NODAL (nodal growth differentiation factor)
- NRTN (neurturin)
- PSPN (persephin)
- TGFB1 (transforming growth factor beta 1)
- TGFB2 (transforming growth factor beta 2)
- TGFB3 (transforming growth factor beta 3)
